Organism: Homo sapiens
Source: Rat Genome Database disease ontology annotations
Evidence codes: IAGP association of genotype and phenotype

Genes annotated directly (1):
- EED (embryonic ectoderm development): IAGP from ClinVar; IAGP from OMIM; IAGP from ClinVar PMID:17576681; 3 more

Disease: Cohen-Gibson Syndrome
An overgrowth disorder characterized by increased somatic parameters apparent from birth and associated with variable intellectual disability. Affected individuals have dysmorphic facial features, advanced bone age, and skeletal abnormalities, including flaring of the metaphyses of the long bones, large hands with long fingers and camptodactyly, and often scoliosis or cervical spine anomalies. (OMIM)
Identifier: DOID:9001209
Synonyms: COGIS; EED-RELATED CONDITION
Parent terms: is a intellectual disability; is a syndrome; is a Musculoskeletal Abnormalities
